Organism: Homo sapiens
Source: Enrichr library Rummagene transcription factors
Set type: gene sets mined from supplementary tables of open-access papers
Resource: https://rummagene.com/

Genes (185):
DBN1, CLINT1, ZBTB40, TRIM71, ORM2, ABCF1, LGALS7B, RPL4, HNRNPA2B1, RB1CC1, SSR4, A1BG, DDX5, SAA2, SNRPG, TMEM269, TPM3, HNRNPD, HNRNPA3, KHSRP, RPL32, SYNM, ENO1, PRDX6, SAA1,
LYAR, SERPINA1, RPS7, HBA2, ARNT, HBA1, ORM1, FABP5, AZGP1, HNRNPK, SRSF11, PABPC3, AMY2A, TLN1, TAGLN2, IGBP1C, SMR3B, FAXDC2, PRDX4, ATP5F1B, FGB, IPO7, HPR, CFH, HBD,
HNRNPA1L3, TXN, C3, ATAD3A, HNRNPA1, MYH10, HNRNPH3, DSP, HSPA5, CCT8, ATAD3B, FABP5P3, KPNA2, LYZ, TTN, S100A9, BAG2, TTR, EBNA1BP2, CAV1, TF, DBNL, PRDX1, PLIN3, CFL1,
AHSG, APOA1, ZG16B, HSPA9, GPR179, RBM14, TCOF1, SLC4A7, VBP1, SRP72, MYL6B, RPS23, DIAPH2, RPS15A, HNRNPH1, PRSS3, H1-5, AMY2B, UBAP2L, FGA, SFXN3, RPL23A, HSPA8, RPL6, PFDN2,
ATAD3C, NUFIP2, SPTBN1, ARPC3, IGBP1, S100A7A, RPL18, CAPZB, CA6, NHP2, APOB, TUBB2A, AKAP12, CALML5, MAPT, CFB, HP, A2M, HNRNPF, POLR1G, TMEM263, ATP5F1A, RACK1, AMY1A, ANXA1,
AMY1B, RBM14-RBM4, PAK2, TPI1, APOE, LMNA, STIP1, GNAO1, CALM2, DDX21, ACTN4, CGAS, RAN, RHOC, DDX46, NACA, CTTN, PRSS3P2, EEF1D, APOA2, CAPZA1, RPS12, HNRNPA1L2, SYNPO2, YWHAE,
RPS4X, PRSS1, DHX9, LGALS7, STMN1, YAP1, JCHAIN, AHNAK, GSPT1, EIF2S1, SERPINB3, S100A7, S100A7P3, SERPINB4, GAS2L1, H1-0, RRP1B, SF3B3, GRK3, EEF1B2, ARGLU1, SAFB, SLC19A3, HBB, TPM1,
ITIH2, SLC25A5, PRSS2, RBBP6, SNRPGP15, FUS, PABPC1, MYL1, LASP1, AMY1C

Set: PMC10039511-12864 2023 9238 MOESM1 ESM.xlsx-FOXO1 group-Unnamed 1 FOXO1
Study: PMC10039511
